# BIOCARTA_P27_PATHWAY

Organism: Mus musculus
Source: MSigDB 2026.2.Mm, BioCarta pathways

Regulation of p27 Phosphorylation during Cell Cycle Progression. p27/Kip1 regulates the cell cycle by inhibiting the checkpoint kinase cdk2/cyclin E and blocking cell cycle progression through the G1-S transition. Cancer cells in some cases have reduced levels of p27, supporting the importance of p27 in cell cycle regulation. The activity of p27 is regulated by phosphorylation, synthesis and degradation. Phosphorylation of p27 at threonine-187 by cdk2 causes p27 to associate with an SCF complex that targets p27 for proteolytic degradation. The F box protein Skp2 binds specifically to threonine-187 phosphorylated p27, recruiting it to the SCF complex for degradation. Other components of the p27 ubiquitin ligase complex include Skp1, Cul1, and Roc1/Rbx-1. Cks-1 has also been identified in a reconstituted system as an essential component for recruitment of p27 for degradation by the SCF complex. Signaling by cytokines may modulate cell survival, proliferation, or apoptosis through modulation of p27 expression. Cytokine and AKT signaling pathways activate forkhead transcription factors that induce p27 expression at the transcriptional level.

Members (11):
Ccne1 Cdk2 Cdkn1b Cks1b Cul1 E2f1 Nedd8 Rb1 Rbx1 Skp2 Tfdp1
